GO term: negative regulation of vascular wound healing
Species: Rattus norvegicus
Database: Gene Ontology annotations
Description: Any process that decreases the rate, frequency, or extent of blood vessel formation when new vessels emerge from the proliferation of pre-existing blood vessels and contribute to the series of events that restore integrity to damaged vasculature.
Identifier: GO:0061044
Parent terms: is a negative regulation of angiogenesis; is a regulation of vascular wound healing; is a negative regulation of wound healing
Regulates: negatively regulates vascular wound healing
Aspect: biological process
Evidence codes: IBA biological aspect of ancestor; IDA direct assay; IEA electronic annotation; ISO sequence orthology; ISS sequence or structural similarity

Genes annotated directly (7):
- Alox5 (arachidonate 5-lipoxygenase): involved in, ISS; ISO
- Mir200b (microRNA 200b): acts upstream of, ISO
- Mir34a (microRNA 34a): involved in, ISO
- Serpine1 (serpin family E member 1): involved in, IBA; ISO
- Slc12a2 (solute carrier family 12 member 2): acts upstream of or within, ISO
- Tafa5 (TAFA chemokine like family member 5): acts upstream of or within, IDA PMID:29453251; ISO
- Tnf (tumor necrosis factor): involved in, IEA; ISO
